Gene set: abnormal blood circulation
Species: Mus musculus (genes given as human orthologs)
Database: Harmonizome dataset MPO Gene-Phenotype Associations
Description: failure or atypical movement in the flow of blood from the heart to the vasculature and back to the heart (Mammalian Phenotype Ontology, MP_0002128)
Link: http://www.informatics.jax.org/searches/Phat.cgi?id=MP:0002128
Set type: phenotype
Association: gene-phenotype associations from phenotyping studies of knockout mice
Measurement: association by various assays depending on phenotype

Genes (536):
ABCA1, ABCA3, ABCB4, ABI1, ACKR3, ACTA2, ACVRL1, ADAM17, ADAM19, ADAR, ADGRA2, ADGRG6, ADIPOQ, ADM, ADORA3, AGT, AGTR2, AGTRAP, AIP, AKAP12, ALKBH1, ALPL, AMHR2, AMOT, ANKRD17,
ANP32B, ANXA7, AP1M1, AP3B1, APAF1, APC, APOB, APOE, AQP3, ARF6, ARID1A, ARID4A, ARSB, ASH1L, ATE1, ATOX1, ATP11A, ATP7A, AURKB, AVPR1A, B3GNT6, BIRC6, BLM, BMPR2, BRAF,
BTAF1, C1GALT1, C1GALT1C1, CACNA1C, CALCB, CAPN2, CAPNS1, CASP8, CASP9, CAV1, CBFB, CCDC134, CCKBR, CCL13, CCM2, CCN1, CCR2, CDON, CEP41, CFLAR, CHD2, CHD7, CHRD, CHTOP, CITED2,
CKMT2, CLEC1B, COL18A1, COL1A1, COL1A2, COL2A1, COL4A1, COL4A2, COL4A3, COX6A2, CREBBP, CRHR1, CRIM1, CRK, CRX, CSK, CSNK2A1, CTNNB1, CUL7, CX3CR1, CXADR, CXCL12, CXCR4, CYBB, CYCS,
CYFIP2, CYP19A1, CYP51A1, DACT1, DCBLD2, DDAH1, DDX55, DES, DLL1, DLL4, DNM1L, DNMT3B, DOT1L, E2F4, E2F5, ECSCR, EFEMP2, EFNB2, ELN, ENG, ENPP2, ENTPD1, EP300, EPAS1, EPCAM,
EPHA3, ERBB2, ERBB3, ERBB4, ERG, ESR1, F10, F13A1, F2, F2R, F3, F5, F7, F9, FADD, FAIM, FANCA, FBLN1, FBLN5, FBN1, FBXL5, FBXW7, FCER1G, FENDRR, FERMT3,
FES, FFAR2, FGA, FGF10, FGF16, FGFR2, FGG, FGL2, FH, FKBP1A, FLI1, FLNA, FLRT2, FLT1, FLT4, FLVCR1, FN1, FOXC1, FOXC2, FOXF1, FOXM1, FOXP1, FOXP3, FOXS1, FRAS1,
FREM2, FSHR, FZD4, FZD5, G3BP1, G6PD, GAB1, GATA2, GATA4, GATA5, GBA1, GFI1B, GGCX, GIPC1, GIT1, GJC1, GLI3, GLMN, GLRB, GLRX3, GNA13, GNE, GPR4, GRB2, GRHL3,
GRIN1, GRIP1, GSN, GTF2I, GTF2IRD1, GYS1, HAND1, HAND2, HDAC7, HDAC8, HEG1, HGF, HHAT, HIF1A, HNRNPD, HOPX, HSF2, HSPA5, HSPG2, HYDIN, IDUA, IFT122, IFT172, IGF2R, IKBKB,
IKBKG, IL18, IL1RN, IL2, IL6ST, INHA, INPP5D, INS, ITGA2B, ITGA4, ITGA7, ITGA9, ITGAV, ITGB1, ITGB3, ITGB8, JAG1, JAM3, JARID2, JUP, KAT2A, KAT6A, KCNH2, KCNK6, KDM2B,
KIAA0586, KIDINS220, KIF27, KIFAP3, KIFBP, KITLG, KL, KLF2, KLF3, KLHL21, KLK3, KLKB1, KMT2A, KRT8, LAMA4, LAMC1, LATS1, LATS2, LEPR, LIF, LLGL1, LMF1, LOX, LPAR1, LPAR4,
LPCAT1, LRP1, LSR, LUM, LYVE1, LYZ, MAFB, MAN1A2, MAP2K4, MAP3K7, MAP3K8, MAPK1, MAPK14, MAPK7, MAS1, MB, MBD4, MECOM, MED30, MEIS1, MEN1, MGAT1, MGAT2, MGP, MGRN1,
MIA3, MIB1, MLST8, MLYCD, MMP10, MMUT, MRTFB, MSI1, MTTP, MUC2, MUS81, MYBPC3, MYCN, MYD88, MYH6, MYO18B, MYO1E, NACA, NDUFS4, NEDD4, NEK8, NF1, NFATC1, NFE2, NFE2L2,
NGFR, NKX2-1, NKX2-5, NLRP6, NME5, NOG, NOS1, NOS2, NOS3, NOTCH1, NOTCH2, NOTCH3, NPAS2, NPHS2, NPPA, NPR1, NPR2, NPR3, NPRL3, NR1H3, NR2F2, NR3C2, NRG1, NSDHL, NT5E,
NTF3, NTRK3, OED, OPA1, OSR1, OVOL2, PARVA, PDCD1, PDGFA, PDGFB, PDGFRA, PDGFRB, PDLIM3, PDPN, PGLYRP1, PGLYRP2, PGLYRP3, PGLYRP4, PIK3CA, PILRA, PKD1, PKD2, PKNOX1, PKP2, PLA2G4A,
PLAT, PLCG2, PLEC, PLG, PLOD1, PLOD3, PLPP3, PLVAP, PMM2, PNPLA6, POR, PPARGC1A, PPP1R13B, PRDM1, PRDX6, PRKG1, PROC, PROS1, PROX1, PSEN1, PSEN2, PTGER3, PTGER4, PTGS1, PTK2,
PTPN11, PTPN9, RAD17, RAF1, RAMP2, RAP1B, RAPGEF1, RASA3, RASIP1, RB1CC1, RBM20, RDH10, RECK, RELA, RELB, RGS4, RHBDF1, RHEB, ROCK2, RSPO2, RSPO3, RTEL1, RUNDC1, RUNX1, RUNX1T1,
RXRA, S1PR1, SCG5, SCNN1B, SELP, SERPINC1, SERPINE1, SGPL1, SHB, SKI, SLC12A2, SLC14A2, SLC23A2, SLC31A1, SLC4A4, SLC8A1, SLIT3, SLITRK5, SMAD5, SMAD6, SMAD7, SMG1, SMO, SOCS7, SOS1,
SOX18, SOX4, SP2, SPP1, SPTBN1, SS18, STIM1, SUCO, SUFU, SYK, TAB1, TAB2, TAX1BP1, TBK1, TBP, TBX20, TBX4, TBX6, TBXT, TCF21, TCF7L1, TDG, TEK, TFPI, TGFB1,
TGFB3, TGFBR1, TGFBR2, THBS1, THBS2, TIE1, TIMP1, TIMP4, TIPARP, TLL1, TLR2, TLR4, TMEM100, TMEM98, TMOD1, TMSB4X, TNFRSF21, TNNT3, TNS1, TOM1L2, TP53, TP63, TP73, TPH1, TREML1,
TRIM54, TRIM71, TRPV1, TSC2, TSPAN12, TTN, TULP3, TWIST1, TWSG1, TXNRD2, UBE4B, UBP1, ULK4, USP18, USP3, VANGL2, VEGFA, VEGFC, VEZF1, VHL, VIPR1, VKORC1, VWF, WASF2, WNK1,
WNT7B, WT1, XIAP, XIRP2, YBX1, ZEB1, ZFAND5, ZFP36L2, ZFPM2, ZIC2, ZNF385A
